Relations of Homo sapiens PDGFRA in curated interaction databases, through Pathway Commons

PDGFRA interacts with ACSF3 (BioGRID) [PMID 33961781]; ADAM9 (BioGRID) [PMID 33961781]; ADAMTS1 (BioGRID) [PMID 33961781]; ADAMTS15 (BioGRID) [PMID 33961781]; ADGRF1 (BioGRID) [PMID 33961781]; ADGRG1 (BioGRID) [PMID 33961781]; AGRN (BioGRID) [PMID 33961781]; AHCTF1 (BioGRID) [PMID 33961781]; AHNAK2 (IntAct/BioGRID) [PMID 35384245]; AKT1 (BioGRID) [PMID 28205554]; ALDH3A2 (IntAct/BioGRID) [PMID 35384245]; ANK3 (IntAct/BioGRID) [PMID 35384245]; AP1M1 (IntAct/BioGRID) [PMID 35384245]; APP (IntAct) [PMID 32814053]; APPL1 (IntAct/BioGRID) [PMID 35384245]; ARNT (BioGRID) [PMID 28205554]; ARSB (BioGRID) [PMID 33961781]; ARSG (BioGRID) [PMID 33961781]; ARSK (BioGRID) [PMID 33961781]; ART5 (BioGRID) [PMID 33961781]; AURKA (BioGRID) [PMID 28205554]; B3GLCT (BioGRID) [PMID 33961781]; B3GNT2 (BioGRID) [PMID 33961781]; B3GNT3 (BioGRID) [PMID 33961781]; B4GALNT3 (BioGRID) [PMID 33961781].
PDGFRA interacts with B4GALT3 (BioGRID) [PMID 33961781]; B4GALT4 (BioGRID) [PMID 33961781]; B4GALT6 (BioGRID) [PMID 33961781]; BCAM (BioGRID) [PMID 33961781]; BCHE (BioGRID) [PMID 33961781]; BCKDHA (IntAct/BioGRID) [PMID 35384245]; BDNF (BioGRID) [PMID 33961781]; BECN1 (BioGRID) [PMID 28205554]; BMP1 (BioGRID) [PMID 33961781]; BMP7 (BioGRID) [PMID 33961781]; BMP8A (BioGRID) [PMID 33961781]; BMP8B (BioGRID) [PMID 33961781]; BRINP3 (BioGRID) [PMID 33961781]; C1GALT1C1 (BioGRID) [PMID 33961781]; CA11 (BioGRID) [PMID 33961781]; CACNA2D2 (BioGRID) [PMID 33961781]; CALM1 (BioGRID) [PMID 35384245]; CALM2 (IntAct/BioGRID) [PMID 35384245]; CALM3 (BioGRID) [PMID 35384245]; CANX (IntAct/BioGRID) [PMID 35384245]; CAV1 (BioGRID/HPRD) [PMID 10066366]; CAV3 (BioGRID) [PMID 10066366]; CBL (BioGRID/HPRD) [PMID 9234717, 30057274]; CBR4 (BioGRID) [PMID 33961781]; CCDC8 (IntAct/BioGRID) [PMID 35384245].
PDGFRA interacts with CCND2 (BioGRID) [PMID 28205554]; CD44 (BioGRID) [PMID 28205554]; CD55 (BioGRID) [PMID 33961781]; CDC37 (IntAct/BioGRID) [PMID 35384245]; CDCA3 (IntAct/BioGRID) [PMID 35384245]; CDH11 (BioGRID) [PMID 30876808]; CDK4 (BioGRID) [PMID 28205554]; CDK6 (BioGRID) [PMID 28205554]; CDKN2A (BioGRID) [PMID 28205554]; CDKN2B (BioGRID) [PMID 28205554]; CDKN2C (BioGRID) [PMID 28205554]; CEMIP2 (BioGRID) [PMID 33961781]; CERCAM (BioGRID) [PMID 33961781]; CES3 (BioGRID) [PMID 33961781]; CGAS (BioGRID) [PMID 30471916]; CHID1 (BioGRID) [PMID 33961781]; CHPF2 (BioGRID) [PMID 33961781]; CHRD (BioGRID) [PMID 33961781]; CHST10 (BioGRID) [PMID 33961781]; CHST12 (BioGRID) [PMID 33961781]; CHST14 (BioGRID) [PMID 33961781]; CHST3 (BioGRID) [PMID 33961781]; CHSY1 (BioGRID) [PMID 33961781]; CHSY3 (BioGRID) [PMID 33961781]; CKAP4 (IntAct/BioGRID) [PMID 35384245].
PDGFRA interacts with CLCC1 (IntAct/BioGRID) [PMID 35384245]; CLU (IntAct/BioGRID) [PMID 26496610]; CNBP (IntAct/BioGRID) [PMID 35384245]; CNTNAP3 (BioGRID) [PMID 33961781]; CNTNAP3B (BioGRID) [PMID 33961781]; COCH (BioGRID) [PMID 33961781]; COL18A1 (BioGRID) [PMID 33961781]; CRELD2 (BioGRID) [PMID 33961781]; CRK (IntAct/BioGRID/HPRD) [PMID 9546424, 10733900, 25241761]; CRKL (IntAct/BioGRID/HPRD) [PMID 9546424, 25241761]; CRLF1 (BioGRID) [PMID 33961781]; CTSF (BioGRID) [PMID 33961781]; CTSV (BioGRID) [PMID 33961781]; CYB5R1 (BioGRID) [PMID 33961781]; DCBLD2 (BioGRID) [PMID 33961781]; DECR2 (BioGRID) [PMID 33961781]; DHFR2 (BioGRID) [PMID 33961781]; DLG5 (IntAct/BioGRID) [PMID 35384245]; DNAJB9 (BioGRID) [PMID 33961781]; DNM2 (BioGRID) [PMID 21996738]; DSG2 (IntAct/BioGRID) [PMID 26496610]; DST (IntAct/BioGRID) [PMID 35384245]; DTNA (IntAct/BioGRID) [PMID 35384245]; ECE1 (BioGRID) [PMID 33961781]; EFNB1 (BioGRID) [PMID 33961781].
PDGFRA interacts with EGFR (IntAct/BioGRID) [PMID 24658140, 25402006, 31980649]; EHD1 (BioGRID) [PMID 33961781]; EMILIN3 (BioGRID) [PMID 33961781]; ENPP1 (BioGRID) [PMID 33961781]; ENTPD2 (BioGRID) [PMID 33961781]; ENTPD5 (BioGRID) [PMID 33961781]; ENTPD6 (BioGRID) [PMID 33961781]; EOGT (BioGRID) [PMID 33961781]; EPHA2 (IntAct/BioGRID) [PMID 28205554, 35384245]; EPHB4 (BioGRID) [PMID 33961781]; ERBB2 (BioGRID) [PMID 28205554, 30898150]; ERBB3 (IntAct/BioGRID) [PMID 31980649]; ERBIN (IntAct/BioGRID) [PMID 35384245]; ERFE (BioGRID) [PMID 33961781]; ERO1B (BioGRID) [PMID 33961781]; EXT1 (BioGRID) [PMID 33961781]; EXTL2 (BioGRID) [PMID 33961781]; EXTL3 (BioGRID) [PMID 33961781]; FAM171A1 (IntAct/BioGRID) [PMID 35384245]; FAM171A2 (IntAct/BioGRID) [PMID 35384245]; FARP1 (IntAct/BioGRID) [PMID 26496610]; FBXO25 (BioGRID) [PMID 23940030]; FBXW11 (IntAct/BioGRID) [PMID 35384245]; FGFR3 (BioGRID) [PMID 33961781]; FGFR4 (BioGRID) [PMID 28205554, 33961781].
PDGFRA interacts with FHL3 (IntAct/BioGRID) [PMID 35384245]; FLOT1 (IntAct/BioGRID) [PMID 26496610]; FTSJ1 (IntAct/BioGRID) [PMID 35384245]; FUT8 (BioGRID) [PMID 33961781]; FZR1 (BioGRID) [PMID 28205554]; GABPB1 (IntAct) [PMID 31585087]; GALNS (BioGRID) [PMID 33961781]; GALNT10 (BioGRID) [PMID 33961781]; GALNT12 (BioGRID) [PMID 33961781]; GALNT18 (BioGRID) [PMID 33961781]; GALNT2 (BioGRID) [PMID 33961781]; GALNT5 (BioGRID) [PMID 33961781]; GALNT6 (BioGRID) [PMID 33961781]; GALNT7 (BioGRID) [PMID 33961781]; GCNT1 (BioGRID) [PMID 33961781]; GDF15 (BioGRID) [PMID 33961781]; GGH (BioGRID) [PMID 33961781]; GLB1L (BioGRID) [PMID 33961781]; GLCE (BioGRID) [PMID 33961781]; GNAI1 (BioGRID) [PMID 29520106]; GNAI3 (IntAct/BioGRID) [PMID 35384245]; GNAS (IntAct/BioGRID) [PMID 35384245]; GNB1 (IntAct/BioGRID) [PMID 35384245]; GOLGA5 (IntAct/BioGRID) [PMID 35384245]; GOLGB1 (IntAct/BioGRID) [PMID 35384245].
PDGFRA interacts with GORASP2 (IntAct/BioGRID) [PMID 35384245]; GRB14 (HPRD) [PMID 8647858]; GRB2 (IntAct/BioGRID/HPRD) [PMID 8943348, 21596750, 35384245]; GRID1 (BioGRID) [PMID 33961781]; GRM1 (BioGRID) [PMID 28205554]; GTPBP6 (BioGRID) [PMID 33961781]; GUSB (BioGRID) [PMID 33961781]; GXYLT1 (BioGRID) [PMID 33961781]; GXYLT2 (BioGRID) [PMID 33961781]; H3-3A (IntAct/BioGRID) [PMID 26496610]; H3-3B (IntAct/BioGRID) [PMID 26496610]; H6PD (BioGRID) [PMID 33961781]; HGF (BioGRID) [PMID 28205554]; HGS (IntAct/BioGRID) [PMID 35384245]; HMGCS1 (BioGRID) [PMID 19953087]; HPSE (BioGRID) [PMID 33961781]; HS3ST1 (BioGRID) [PMID 33961781]; HS6ST1 (BioGRID) [PMID 33961781]; HS6ST2 (BioGRID) [PMID 33961781]; HSPA13 (BioGRID) [PMID 33961781]; HSPA1A (BioGRID) [PMID 35384245]; HSPA1B (BioGRID) [PMID 35384245]; HSPA7 (BioGRID) [PMID 35384245]; HSPD1 (IntAct) [PMID 31585087]; HYAL2 (BioGRID) [PMID 33961781].
PDGFRA interacts with ICAM4 (BioGRID) [PMID 33961781]; ICAM5 (BioGRID) [PMID 33961781]; IDUA (BioGRID) [PMID 33961781]; IL17RA (BioGRID) [PMID 33961781]; INHBE (BioGRID) [PMID 33961781]; ITGA4 (BioGRID) [PMID 33961781]; ITGA7 (BioGRID) [PMID 33961781]; ITGA8 (BioGRID) [PMID 33961781]; ITGB3 (BioGRID) [PMID 11953315]; JAK1 (HPRD) [PMID 11468294]; JPH1 (IntAct/BioGRID) [PMID 35384245]; KASH5 (IntAct/BioGRID) [PMID 25416956]; KDELR2 (BioGRID) [PMID 28205554]; KIDINS220 (IntAct/BioGRID) [PMID 35384245]; KIT (BioGRID) [PMID 17452978]; LAMA1 (BioGRID) [PMID 33961781]; LAMA5 (BioGRID) [PMID 33961781]; LAMB1 (BioGRID) [PMID 33961781]; LAMB2 (BioGRID) [PMID 33961781]; LAMB3 (BioGRID) [PMID 33961781]; LARGE1 (BioGRID) [PMID 33961781]; LARGE2 (BioGRID) [PMID 33961781]; LATS2 (BioGRID) [PMID 28205554]; LIFR (IntAct) [PMID 31585087]; LOXL2 (BioGRID) [PMID 33961781].
PDGFRA interacts with LPCAT2 (BioGRID) [PMID 33961781]; LPCAT4 (BioGRID) [PMID 33961781]; LRIG1 (BioGRID) [PMID 33961781]; LRP11 (BioGRID) [PMID 33961781]; LRRC24 (BioGRID) [PMID 33961781]; MAK16 (IntAct/BioGRID) [PMID 26496610]; MAN1A1 (BioGRID) [PMID 33961781]; MAN2A1 (BioGRID) [PMID 33961781]; MAN2A2 (BioGRID) [PMID 33961781]; MAP2K3 (BioGRID) [PMID 28205554, 28628118]; MAP2K5 (BioGRID) [PMID 28205554]; MBTPS1 (BioGRID) [PMID 33961781]; MELK (BioGRID) [PMID 33961781]; MFGE8 (BioGRID) [PMID 33961781]; MGAT1 (BioGRID) [PMID 33961781]; MGAT2 (BioGRID) [PMID 33961781]; MGAT5 (BioGRID) [PMID 33961781]; MINPP1 (BioGRID) [PMID 33961781]; MRPL28 (IntAct/BioGRID) [PMID 35384245]; MYC (BioGRID) [PMID 28205554, 36424410]; MYO1B (IntAct/BioGRID) [PMID 35384245]; MYO1C (IntAct/BioGRID) [PMID 26496610]; MYO1D (IntAct/BioGRID) [PMID 35384245]; MYO6 (IntAct/BioGRID) [PMID 35384245]; NAT10 (IntAct/BioGRID) [PMID 35384245].
PDGFRA interacts with NDNF (BioGRID) [PMID 33961781]; NDST1 (BioGRID) [PMID 33961781]; NDST2 (BioGRID) [PMID 33961781]; NEBL (HPRD) [PMID 11297552]; NEK4 (IntAct/BioGRID) [PMID 25798074, 33961781]; NF2 (BioGRID) [PMID 28205554]; NHERF1 (BioGRID/HPRD) [PMID 11046132, 11882663]; NLGN2 (BioGRID) [PMID 33961781]; NOMO1 (BioGRID) [PMID 33961781]; NRDC (IntAct/BioGRID) [PMID 26496610]; NTN1 (BioGRID) [PMID 33961781]; NTRK1 (BioGRID) [PMID 25921289]; NXPE3 (BioGRID) [PMID 33961781]; OAF (BioGRID) [PMID 33961781]; OCRL (IntAct/BioGRID) [PMID 35384245]; OLFM2 (BioGRID) [PMID 33961781]; P3H3 (BioGRID) [PMID 33961781]; P3H4 (BioGRID) [PMID 33961781]; PACS1 (BioGRID) [PMID 33961781]; PACSIN3 (IntAct/BioGRID) [PMID 26496610]; PAM (BioGRID) [PMID 33961781]; PCOLCE2 (BioGRID) [PMID 33961781]; PCSK9 (BioGRID) [PMID 33961781]; PCYOX1 (BioGRID) [PMID 33961781]; PDF (BioGRID) [PMID 33961781].
PDGFRA interacts with PDGFA (IntAct/DIP/BioGRID/HPRD) [PMID 2544881, 7679113, 11297552, 15767546, 25241761]; PDGFB (IntAct/DIP/BioGRID/HPRD) [PMID 2544881, 7679113, 9677323, 10806482, 11297552, 15767546 and 1 more]; PDGFC (IntAct/DIP/BioGRID) [PMID 10806482, 11297552, 20534510, 35384245]; PDGFRB (IntAct/BioGRID) [PMID 2542288, 7523122, 11331882, 28514442, 33961781, 35384245]; PDGFRL (BioGRID) [PMID 33961781]; PDIA4 (BioGRID) [PMID 33961781]; PDIA5 (BioGRID) [PMID 33961781]; PDXDC1 (IntAct/BioGRID) [PMID 35384245]; PEAK1 (IntAct/BioGRID) [PMID 35384245]; PHLDB2 (IntAct/BioGRID) [PMID 26496610]; PIK3CA (BioGRID) [PMID 7682895]; PIK3R1 (IntAct/BioGRID) [PMID 17452978, 25241761, 26839216, 35384245]; PIK3R2 (IntAct/BioGRID) [PMID 35384245]; PIK3R3 (IntAct/BioGRID) [PMID 35384245]; PKM (IntAct) [PMID 24606918]; PKP2 (IntAct/BioGRID) [PMID 35384245]; PLAT (BioGRID) [PMID 33961781]; PLAU (BioGRID) [PMID 33961781]; PLCG1 (IntAct/BioGRID/HPRD) [PMID 7535778, 7682895, 25241761, 35384245]; PLPP6 (IntAct/BioGRID) [PMID 32296183]; PLTP (BioGRID) [PMID 33961781]; PLXNA1 (BioGRID) [PMID 33961781]; POGLUT1 (BioGRID) [PMID 33961781]; POGLUT2 (BioGRID) [PMID 33961781]; POGLUT3 (BioGRID) [PMID 33961781].
PDGFRA interacts with POMGNT2 (BioGRID) [PMID 33961781]; POTEKP (BioGRID) [PMID 33961781]; PPIL2 (IntAct/BioGRID) [PMID 26496610]; PRKN (BioGRID) [PMID 35256949]; PRKRIP1 (IntAct/BioGRID) [PMID 26496610]; PRMT5 (BioGRID) [PMID 30057274]; PRSS12 (BioGRID) [PMID 33961781]; PRSS23 (BioGRID) [PMID 33961781]; PRXL2A (BioGRID) [PMID 33961781]; PTEN (BioGRID) [PMID 15717329]; PTPN11 (IntAct/BioGRID/HPRD) [PMID 8943348, 8959326, 21996738, 35384245]; PXDN (BioGRID) [PMID 33961781]; PXYLP1 (BioGRID) [PMID 33961781]; QSOX1 (BioGRID) [PMID 33961781]; QSOX2 (BioGRID) [PMID 33961781]; RAB11FIP1 (IntAct/BioGRID) [PMID 26496610]; RAF1 (BioGRID) [PMID 28205554]; RAPGEF1 (HPRD) [PMID 9546424]; RASA1 (BioGRID) [PMID 7682895]; RDH11 (BioGRID) [PMID 33961781]; RHEB (BioGRID) [PMID 33961781]; RNPS1 (IntAct/BioGRID) [PMID 26496610]; RPL23 (BioGRID) [PMID 33961781]; SCFD1 (IntAct/BioGRID) [PMID 26496610, 35384245]; SCNN1A (BioGRID) [PMID 33961781].
PDGFRA interacts with SEC23A (IntAct/BioGRID) [PMID 35384245]; SEC23B (IntAct/BioGRID) [PMID 35384245]; SEC24A (IntAct/BioGRID) [PMID 35384245]; SEC24B (IntAct/BioGRID) [PMID 35384245]; SEC31A (IntAct/BioGRID) [PMID 35384245]; SEMA3B (BioGRID) [PMID 33961781]; SEMA3C (BioGRID) [PMID 33961781]; SEMA3D (BioGRID) [PMID 33961781]; SEMA3F (BioGRID) [PMID 33961781]; SEMA4B (BioGRID) [PMID 33961781]; SEMA4G (BioGRID) [PMID 33961781]; SEMA6B (BioGRID) [PMID 33961781]; SERPINE2 (BioGRID) [PMID 33961781]; SERPINF1 (BioGRID) [PMID 33961781]; SETX (BioGRID) [PMID 33961781]; SFN (IntAct) [PMID 36931259]; SHB (HPRD) [PMID 10837138]; SHF (BioGRID) [PMID 11095946]; SLCO1A2 (BioGRID) [PMID 33961781]; SLIT2 (BioGRID) [PMID 33961781]; SMPD1 (BioGRID) [PMID 33961781]; SMURF1 (BioGRID) [PMID 20804422]; SNTB2 (IntAct/BioGRID) [PMID 35384245]; SNX2 (BioGRID/HPRD) [PMID 9819414]; SNX4 (BioGRID/HPRD) [PMID 9819414].
PDGFRA interacts with SNX6 (BioGRID/HPRD) [PMID 11279102]; SPPL2B (BioGRID) [PMID 33961781]; SQOR (BioGRID) [PMID 33961781]; SRPK1 (IntAct/BioGRID) [PMID 23602568]; ST3GAL4 (BioGRID) [PMID 33961781]; ST3GAL6 (BioGRID) [PMID 33961781]; ST8SIA4 (BioGRID) [PMID 33961781]; STAM (IntAct/BioGRID) [PMID 35384245]; STAM2 (IntAct/BioGRID) [PMID 35384245]; STAT1 (IntAct/BioGRID/HPRD) [PMID 9484840, 25241761]; STAT3 (IntAct/BioGRID/HPRD) [PMID 9484840, 25241761]; STAT5A (HPRD) [PMID 9484840]; STAT5B (HPRD) [PMID 9484840]; STC2 (BioGRID) [PMID 33961781]; STIM1 (IntAct/BioGRID) [PMID 35384245]; STK11 (BioGRID) [PMID 28205554]; SULF1 (BioGRID) [PMID 33961781]; SULF2 (BioGRID) [PMID 33961781]; TAFAZZIN (BioGRID) [PMID 33961781]; TERT (BioGRID) [PMID 28205554]; TFRC (IntAct/BioGRID) [PMID 26496610]; TGFB1 (BioGRID) [PMID 33961781]; TGFBR2 (IntAct/BioGRID) [PMID 21988832]; THOC5 (IntAct/BioGRID) [PMID 26496610]; TIMP3 (BioGRID) [PMID 33961781].
PDGFRA interacts with TMEM131 (BioGRID) [PMID 33961781]; TMEM132A (BioGRID) [PMID 33961781]; TNK1 (IntAct/BioGRID) [PMID 26496610]; TOR1B (BioGRID) [PMID 33961781]; TP53 (BioGRID) [PMID 28205554]; TPST1 (BioGRID) [PMID 33961781]; TRIM67 (BioGRID) [PMID 36215168]; TRIP11 (IntAct/BioGRID) [PMID 35384245]; TRMT2A (BioGRID) [PMID 33961781]; TTC17 (BioGRID) [PMID 33961781]; TTYH2 (BioGRID) [PMID 28205554]; TXNDC11 (BioGRID) [PMID 33961781]; TXNDC16 (BioGRID) [PMID 33961781]; UGGT2 (BioGRID) [PMID 33961781]; UGT8 (BioGRID) [PMID 33961781]; ULBP2 (IntAct/BioGRID) [PMID 21988832]; ULBP3 (BioGRID) [PMID 33961781]; USP8 (IntAct/BioGRID) [PMID 35384245]; UTP18 (IntAct/BioGRID) [PMID 35384245]; VAPA (IntAct/BioGRID) [PMID 35384245]; VAPB (IntAct/BioGRID) [PMID 35384245]; VEGFA (IntAct) [PMID 17470632]; WDR74 (IntAct/BioGRID) [PMID 26496610]; WNT10B (BioGRID) [PMID 33961781]; WNT11 (BioGRID) [PMID 33961781].
PDGFRA interacts with WNT16 (BioGRID) [PMID 33961781]; WNT5A (BioGRID) [PMID 33961781]; WWOX (IntAct/BioGRID) [PMID 35384245]; XYLT2 (BioGRID) [PMID 33961781]; YWHAE (IntAct) [PMID 36931259]; ZFYVE16 (IntAct/BioGRID) [PMID 35384245]; ZFYVE9 (IntAct/BioGRID) [PMID 35384245]; ZNG1A (BioGRID) [PMID 33961781].
PDGFRA is in a complex with CRK (CORUM) [PMID 9546424, 18483217]; CRKL (CORUM) [PMID 9546424]; PDGFA (IntAct) [PMID 14681455, 15207811, 18483217]; PDGFB (IntAct) [PMID 11331882, 14681455, 15207811]; PDGFC (IntAct) [PMID 14681455, 15207811]; PDGFD (IntAct) [PMID 14681455, 15207811]; PDGFRB (IntAct) [PMID 11331882, 14681455, 15207811]; PIK3R1 (CORUM) [PMID 8943348, 10372961]; PLCG1 (CORUM) [PMID 8943348, 10579907]; PTPN11 (CORUM) [PMID 8943348, 18483217]; RAPGEF1 (CORUM) [PMID 9546424]; SNX1 (CORUM) [PMID 9819414]; SNX2 (CORUM) [PMID 9819414]; SNX4 (CORUM) [PMID 9819414].